# Elevated urine 3-methyladipic acid level

Organism: Homo sapiens
Source: Human Phenotype Ontology gene annotations

The amount of 3-methyladipic acid in the urine, normalized for urine concentration, is above the upper limit of normal.

Genes with this phenotype in their diseases (4):
- ETFA (electron transfer flavoprotein subunit alpha): multiple acyl-CoA dehydrogenase deficiency (OMIM:231680, 1/4)
- ETFDH (electron transfer flavoprotein dehydrogenase): multiple acyl-CoA dehydrogenase deficiency (OMIM:231680, 1/4)
- FDFT1 (farnesyl-diphosphate farnesyltransferase 1): squalene synthase deficiency (OMIM:618156, 1/1)
- ETFB (electron transfer flavoprotein subunit beta): multiple acyl-CoA dehydrogenase deficiency (OMIM:231680, 1/4)

Identifier: HP:6000466
Parent terms: is a Elevated urinary dicarboxylic acid level
